titin binding
Canis lupus familiaris, Gene Ontology annotations

Binding to titin, any of a family of giant proteins found in striated and smooth muscle. In striated muscle, single titin molecules span half the sarcomere, with their N- and C-termini in the Z-disc and M-line, respectively.

Identifier: GO:0031432
Parent terms: is a cytoskeletal protein binding
Aspect: molecular function
Evidence codes: IEA electronic annotation

Genes annotated directly: enables, IEA (4):
TRIM63, ANKRD1, TCAP, ACTN2
